Organism: Homo sapiens
Source: Probes & Drugs

Targets (6):
- DAPE: biochemical pActivity 4.3
- MAPT (microtubule associated protein tau): biochemical pActivity 4.85
- FFP: biochemical pActivity 4.6
- ALDH1A1 (aldehyde dehydrogenase 1 family member A1): biochemical pActivity 4.65
- PTGS1 (prostaglandin-endoperoxide synthase 1): biochemical pActivity 6.06
- FBXO3 (F-box protein 3): biochemical pActivity 4.9

Compound: penicillamine
